Organism: Mus musculus
Source: CellMarker 2.0
Tissue: Prefrontal cortex
Condition: normal

Marker genes (5):
- C1qa (complement component 1, q subcomponent, alpha polypeptide): experiment (PMID 31519873)
- C1qb (complement component 1, q subcomponent, beta polypeptide): experiment (PMID 35245111)
- C1qc (complement component 1, q subcomponent, C chain): experiment (PMID 35245111)
- Ctss (cathepsin S): experiment (PMID 35245111)
- Cx3cr1 (C-X3-C motif chemokine receptor 1): experiment (PMID 33177708)

Cell type: Microglial cell, Prefrontal cortex
Cell Ontology: CL:0000129
Papers: Cell type-specific transcriptional programs in mouse prefrontal cortex during adolescence and addiction. Nature communications 2019 (PMID 31519873) | Persistent transcriptional programmes are associated with remote memory. Nature 2020 (PMID 33177708) | Cell type-specific mechanism of Setd1a heterozygosity in schizophrenia pathogenesis. Science advances 2022 (PMID 35245111)
